# Transient Ischemic Attack, Vertebrobasilar Circulation

Organism: Homo sapiens
Source: DisGeNET, all sources
Class: Disease or Syndrome

Score 0.3 or more (10):
ADORA1, BAD, C3, CASP9, ILK, SOD1, SOD2, HTRA2, CYCS, NDRG2

UMLS: C0751020
